Bladder-plasma Cell
Homo sapiens, Enrichr library Tabula Sapiens

Set type: marker genes of a cell type
Resource: https://tabula-sapiens-portal.ds.czbiohub.org/

Genes (100):
AREG, B2M, CYBA, DERL3, DNAJB1, EEF1A1, EEF1B2, EIF1, FAU, FKBP11, FOS, FTL, H3-3B, HERPUD1, HLA-B, HLA-C, HSP90AA1, HSP90AB1, HSP90B1, HSPA1A, HSPA1B, HSPA5, HSPA6, HSPA8, HSPB1,
HSPD1, HSPE1, HSPH1, IGLL5, JCHAIN, JUN, JUND, KLF2, MT-ATP6, MT-CO1, MT-CO2, MT-CO3, MT-CYB, MT-ND1, MT-ND2, MT-ND3, MT-ND4, MZB1, NACA, PTMA, RPL11, RPL12, RPL13A, RPL15, RPL18,
RPL18A, RPL19, RPL21, RPL28, RPL29, RPL3, RPL30, RPL32, RPL34, RPL35A, RPL37, RPL37A, RPL39, RPL41, RPL5, RPL6, RPL7A, RPL8, RPL9, RPLP1, RPLP2, RPS11, RPS14, RPS15, RPS15A,
RPS16, RPS18, RPS19, RPS2, RPS23, RPS27, RPS27A, RPS28, RPS29, RPS3, RPS4X, RPS5, RPS6, RPS7, RPS8, RPS9, SEC11C, SRGN, SSR4, TMSB4X, TPT1, TSC22D3, VIM, XBP1, ZFP36L2
